MCRS1 (Homo sapiens): relations recorded in MSigDB transcription factor motif sets

MCRS1 has its expression controlled by ELK1; ESR1; ETV7; FOXO4; ITGAL; NRF1; SMAD4; SP1; ZIC1; ZIC2; ZIC3.